pancreatic agenesis 1
Rattus norvegicus, Rat Genome Database disease ontology annotations

A pancreatic agenesis characterized by intrauterine growth retardation that has material basis in homozygous or compound heterozygous mutation in the PDX1 gene on chromosome 13q12.

Identifier: DOID:0061003
Synonyms: PAGEN1
Parent terms: is a autosomal recessive disease; is a pancreatic agenesis
Evidence codes: ISO sequence orthology

Genes annotated directly (1):
- Pdx1 (pancreatic and duodenal homeobox 1): ISO from OMIM; ISO from ClinVar PMID:12970316
